Organism: Homo sapiens
Source: Enrichr library DSigDB
Set type: genes related to a drug: targets, kinase assay hits, perturbation signatures and literature links
Resource: http://tanlab.ucdenver.edu/DSigDB/DSigDBv1.0/

Genes (66):
- HSD17B10 (hydroxysteroid 17-beta dehydrogenase 10)
- BCL2 (BCL2 apoptosis regulator)
- NCOA2 (nuclear receptor coactivator 2)
- CYP1A1 (cytochrome P450 family 1 subfamily A member 1)
- CLDN5 (claudin 5)
- TRA (T cell receptor alpha locus)
- MAPT (microtubule associated protein tau)
- CASP9 (caspase 9)
- CYP3A4 (cytochrome P450 family 3 subfamily A member 4)
- NR2F2 (nuclear receptor subfamily 2 group F member 2)
- SMAD3 (SMAD family member 3)
- PRNP (prion protein (Kanno blood group))
- PPARD (peroxisome proliferator activated receptor delta)
- GAPDH (glyceraldehyde-3-phosphate dehydrogenase)
- NR3C1 (nuclear receptor subfamily 3 group C member 1)
- GNAI1 (G protein subunit alpha i1)
- CYP2C19 (cytochrome P450 family 2 subfamily C member 19)
- AR (androgen receptor)
- PRMT1 (protein arginine methyltransferase 1)
- VDR (vitamin D receptor)
- ESR1 (estrogen receptor 1)
- TNF (tumor necrosis factor)
- BIRC2 (baculoviral IAP repeat containing 2)
- SNAI1 (snail family transcriptional repressor 1)
- AHR (aryl hydrocarbon receptor)
- EHMT2 (euchromatic histone lysine methyltransferase 2)
- PLA2G3 (phospholipase A2 group III)
- CLDN3 (claudin 3)
- ALOX12 (arachidonate 12-lipoxygenase, 12S type)
- ATXN2 (ataxin 2)
- GSTP1 (glutathione S-transferase pi 1)
- KAT2A (lysine acetyltransferase 2A)
- MMP2 (matrix metallopeptidase 2)
- MAPK1 (mitogen-activated protein kinase 1)
- NFKB1 (nuclear factor kappa B subunit 1)
- HSPB1 (heat shock protein family B (small) member 1)
- HTT (huntingtin)
- MMP9 (matrix metallopeptidase 9)
- TP53 (tumor protein p53)
- NQO1 (NAD(P)H quinone dehydrogenase 1)
- CYP1A2 (cytochrome P450 family 1 subfamily A member 2)
- BAX (BCL2 associated X, apoptosis regulator)
- GLS (glutaminase)
- GSTA3 (glutathione S-transferase alpha 3)
- ARNT (aryl hydrocarbon receptor nuclear translocator)
- ALOX15B (arachidonate 15-lipoxygenase type B)
- PKM (pyruvate kinase M1/2)
- CASP8 (caspase 8)
- PAX8 (paired box 8)
- CYP19A1 (cytochrome P450 family 19 subfamily A member 1)
- BID (BH3 interacting domain death agonist)
- MAPK9 (mitogen-activated protein kinase 9)
- XIAP (X-linked inhibitor of apoptosis)
- THPO (thrombopoietin)
- MAPK3 (mitogen-activated protein kinase 3)
- STAT6 (signal transducer and activator of transcription 6)
- TDP1 (tyrosyl-DNA phosphodiesterase 1)
- CLDN2 (claudin 2)
- CLDN4 (claudin 4)
- RGS4 (regulator of G protein signaling 4)
- CYP1B1 (cytochrome P450 family 1 subfamily B member 1)
- CASP3 (caspase 3)
- RGS12 (regulator of G protein signaling 12)
- EGR1 (early growth response 1)
- ALOX15 (arachidonate 15-lipoxygenase)
- MAPK8 (mitogen-activated protein kinase 8)

Set: SANGUINARINE CTD 00000244
